# leukaemogenesis

Organism: Homo sapiens
Source: Harmonizome dataset GeneRIF Biological Term Annotations
Set type: biological term
Association: gene-biological term associations from literature-supported statements describing functions of genes
Measurement: association by literature curation

Genes (13):
- TP53 (tumor protein p53)
- NPM1 (nucleophosmin 1)
- GATA2 (GATA binding protein 2)
- PML (PML nuclear body scaffold)
- BRCA1 (BRCA1 DNA repair associated)
- JAK3 (Janus kinase 3)
- TES (testin LIM domain protein)
- BRCA2 (BRCA2 DNA repair associated)
- SUMO3 (small ubiquitin like modifier 3)
- ESR1 (estrogen receptor 1)
- CDKN2A (cyclin dependent kinase inhibitor 2A)
- FLI1 (Fli-1 proto-oncogene, ETS transcription factor)
- BARD1 (BRCA1 associated RING domain 1)
